# ZNF587 (zinc finger protein 587)

Organism: Homo sapiens
Source: ChEA3 tissue library, breast
Content: genes co-expressed with the factor in samples of this tissue

Co-expressed genes (300):
ZNF814, ZNF552, NPIPB4, N4BP2L2, WASH5P, ZNF587B, ZNF264, GOLGA2P5, MDM4, MZF1, ZNF586, MPV17L, LRRC37A2, HEMK1, CFLAR, EP400P1, CTD-2583A14.11, RP11-1023L17.1, ZNF83, BMS1P1, RP11-124L9.2, AP000347.2, SLC35E2B, ENOSF1, ZNF417,
DDX17, UBN2, AGO3, GABPB2, ZNF154, SPDYE16, AFF3, CCDC57, ECHDC2, MAPKAPK5, ZNF562, FARP1, GTF2IRD2, SZT2, ZNF875, LENG8, ARID1B, TTC6, TRAF5, RBM5, ZNF37BP, ZNF621, RABL2A, LRIG2, JMJD7-PLA2G4B,
STAG3L5P, SLC35E3, TTLL3, FTO, ZNF528, AP000769.1, POLR2J3, AVIL, IKBKB, RSRP1, UVSSA, STAT2, PHC3, GK5, HERC2P9, ZNF841, ZNF662, RREB1, CYBC1, KDM4B, ZNF397, ZNF606, KANSL1, NPIPA1, TRIM66,
RNF213, RSKR, ATXN3, DMTF1, ZNF8, HERC2P2, SLC35A3, ZNF419, NKTR, ZNF445, NPHP3, RBM6, HECTD4, ZNF506, CCNL2, CFAP54, CSAD, SMG1, SRRM2, PCGF3, ZNF780B, SUGP2, RPS6KA5, SMG1P1, SMAD2,
ZNF544, ELMOD3, NPIPB5, CROCCP3, DIP2A, RP1-283E3.4, HELB, AHSA2P, POTEI, ARSG, STAG3L3, LPP, CHST12, CYSLTR1, RPAP2, SLC25A16, GTF2H2, ZNF789, PARP6, NOPCHAP1, MCF2L, SCAND2P, HLA-DQA1, ZNF43, ZNF785,
DIP2C-AS1, ZFP14, GTF2IRD2B, ZKSCAN1, DCAF16, MORC4, VN1R53P, ZNF117, ANKLE2, ZNF497, PLEKHM1P1, RP11-206L10.2, ATXN2, DNHD1, TRIM52, ASB3, ZNF439, INTU, GABBR1, ZNF793, GOLGA8N, INTS3, FRK, PROSER3, CFAP44,
RDH13, ZNF891, ZNF160, ZNF549, ZNF844, RP11-1264N5.1, L3MBTL1, MSH5, IKZF3, FAR2P1, KLF2P1, ABI2, RP11-848G14.5, POLR1HASP, CIITA, PATJ, TMEM106A, ARL17B, KMT2D, TCTN1, ATM, ZBTB37, STK36, ODF2L, MRI1,
TMEM63A, DMAC2L, ZNF280D, GTF2IP20, KCNC4, SHPRH, ZNF383, REL, CHFR, SLC4A8, SCAI, MUM1, C5AR2, NPIPB3, RPL32P3, CCDC40, MYO15B, ZNF440, GGA1, MIPOL1, HINFP, ZNF418, ASH1L, LRRC37A3, AGAP6,
ANKRD30A, PLXDC1, SPEF2, RP11-384K6.6, XPNPEP3, CCDC125, P2RX4, VPS13B, WDPCP, BLOC1S6, CEP126, CICP14, XAF1, ZNF776, AAK1, RNF207, RGPD6, KPNA5, ZNF33A, OGT, DDX3P1, RP11-345P4.6, DPY19L3, ZNF329, ACOT11,
PTPRT, ZNF91, NCBP3, SPDYE1, CLEC2D, IRGQ, CSPG4P12, GATD1, EVL, MTHFR, LRCH3, TMEM45A, IFT172, RP11-504P24.3, DRC3, ZNF611, ZNF767P, SH3BP2, TRIM56, MAP3K12, UBAP1L, ZNF266, SULT1B1, PLCXD1, ZNF514,
POU5F2, FAM241A, ZNF766, RBM33, PHYKPL, ZNF808, ZMAT1, PEX26, ZBTB25, ZNF432, EHMT1, POGZ, FAM227A, DNASE1, KHDC4, ACSF3, ZNF655, MTRFR, GFOD3P, RP4-800G7.2, ORAI2, SNRNP70, TMEM161BP1, PLEKHG2, LIMD1,
YIPF4, CCDC30, TNRC6C, AKAP13, DNAH5, HEXD, TSPOAP1, TRIM22, ARL17A, SREK1, BAZ2B, PSD4, ATP9B, RNF115, ZNF605, SPG11, RUNX1, CYB5R5, PPM1K, BCLAF3, ALPK1, CA5A, RP11-347C12.1, DOCK8, CHD2
